Organism: Xenopus laevis
Source: Alliance of Genome Resources disease annotations
Evidence codes: IEA electronic annotation

Associated genes (1):
- aifm1.L (apoptosis inducing factor, mitochondria associated 1 L homeolog): implicated via orthology, IEA based on AIFM1 (Hsa)

Disease: X-linked deafness 5
A neuropathy characterized by childhood onset of auditory neuropathy and later onset of distal sensory impairment due to diffuse peripheral neuropathy that has material basis in hemizygous or homozygous mutation in the AIFM1 gene on chromosome Xq26.1.
Identifier: DOID:0111741
Synonyms: AUNX1; DFNX5; X-linked auditory neuropathy 1 with peripheral sensory neuropathy; X-linked auditory neuropathy with peripheral sensory neuropathy type 1; X-linked deafness 5 with peripheral neuropathy; X-linked HSAN with deafness
Parent terms: is a X-linked nonsyndromic deafness; is a X-linked recessive disease; is a vestibulocochlear nerve disease; is a Auditory Neuropathy
